iModulon: DegU – Toxins and Colony Establishment iModulon
Species: Bacillus subtilis 168
Database: iModulonDB, dataset nicolas
Regulator: DegU
Function: Response to arrested flagellar motor. Secretion of yukE, a homolog of virulence factor EsxA. Production of antitoxins and putative toxin y-genes. Production of hydrophobic biofilm layer and lipoproteins for motility. Many unknown proteins.
Category: Lifestyles
Overlap with the known regulon: precision 32%, recall 12%
Method: independent component analysis of an RNA expression compendium
Expression variance explained: 1.10%

Member genes:
- yczC (BSU_02710): unknown
- ycdA (BSU_02780): lipoprotein [Function unknown]
- S101 (new_300503_300693_c): 5'UTR of ycdA
- dctP (BSU_04470): C4-dicarboxylate transport protein [Intracellular trafficking and secretion]
- yeeF (BSU_06812): putative toxin [Replication, recombination and repair]
- S262 (new_834310_834382): 5'UTR of citM
- yfjF (BSU_08120): unknown [Function unknown]
- yfjE (BSU_08130): unknown [Function unknown]
- S282 (new_886682_886774_c): intergenic region
- yfjD (BSU_08140): unknown [Function unknown]
- yfjC (BSU_08150): unknown [Function unknown]
- yfjB (BSU_08160): unknown [Function unknown]
- yfjA (BSU_08170): unknown [Function unknown]
- yhdX (BSU_09630): unknown
- yjhA (BSU_12180): lipoprotein
- yjhB (BSU_12190): unknown [Nucleotide transport and metabolism]
- yozY (BSU_18908): unknown
- S1185 (new_3187402_3187502): 5'UTR of bslA
- bslA (BSU_31080): biofilm surface layer, inhibitor of [[protein|B29CAD04FB89ACC482EFCD29D50EDDA19145CAA2]] autophosphorylation [Function unknown]
- yueC (BSU_31850): part of the type VII protein secretion system [Function unknown]
- yueB (BSU_31860): part of the type VII protein secretion system, receptor for phage SPPI [Function unknown]
- yukB (BSU_31875): membrane [[protein|FtsK]]/[[protein|125325B485FBC60798EDA4B4BFB24C6FCBC4C513]]-like ATPase, part of the type VII protein secretion system [Cell cycle control and cell division]
- yukC (BSU_31890): membrane pseudokinase-like protein, part of the type VII protein secretion system [Function unknown]
- yukD (BSU_31900): ubiquitin-like protein, part of the type VII protein secretion system, putative bacteriocin [Function unknown]
- yvzA (BSU_34830): unknown
- yvcB (BSU_34840): unknown [Function unknown]
- yvcA (BSU_34850): lipoprotein [Function unknown]
- S1330 (new_3582691_3582779_c): 5'UTR of yvcA
- ywqK (BSU_36180): antitoxin, inhibition of the cytotoxic activity of [[protein|2F9C623DDF9F93EFD46F024FDA3AF2A92FC9BF7A]] [Function unknown]
- ywqJ (BSU_36190): putative toxin
- ywqI (BSU_36200): unknown
- ywqH (BSU_36210): unknown
- S1391 (new_3728120_3728202_c): 5'UTR of ywqH
- yxxE (BSU_39280): unknown [Function unknown]
- yxxD (BSU_39290): antitoxin [Function unknown]
- yxiD (BSU_39300): toxin [Function unknown]
- yxiC (BSU_39310): unknown [Function unknown]
- yxiB (BSU_39320): unknown
- S1515 (new_4039160_4039225_c): 5'UTR of yxiB
- yxaI (BSU_39960): unknown [Function unknown]
